glycerol-3-phosphate dehydrogenase [NAD(P)+] activity
Aspergillus nidulans FGSC A4, Gene Ontology annotations

Catalysis of the reaction: sn-glycerol 3-phosphate + NAD(P)+ = glycerone phosphate + NAD(P)H + H+.

Identifier: GO:0047952
Synonyms: glycerol phosphate dehydrogenase (nicotinamide adenine dinucleotide (phosphate)) activity; glycerol-3-phosphate dehydrogenase (NAD(P)+) activity
Parent terms: is a oxidoreductase activity, acting on the CH-OH group of donors, NAD or NADP as acceptor
Child terms with annotated genes: glycerol-3-phosphate dehydrogenase (NAD+) activity (2)
Aspect: molecular function
Evidence codes: IBA biological aspect of ancestor; IGI genetic interaction; IMP mutant phenotype

Genes annotated directly (2):
- ANIA_00351 (glycerol-3-phosphate dehydrogenase (NAD(+)) gfdA): enables, IGI with SGD:S000002180 PMID:11123696; IMP PMID:11123696; IBA
- ANIA_06792 (glycerol-3-phosphate dehydrogenase (NAD(+)) gfdB): enables, IBA
